# protein C-terminal leucine carboxyl O-methyltransferase activity

Organism: Saccharomyces cerevisiae S288C
Source: Gene Ontology annotations
Aspect: molecular function
Evidence codes: IBA biological aspect of ancestor; IEA electronic annotation; IMP mutant phenotype

Catalysis of the reaction: S-adenosyl-L-methionine + [protein]-L-leucine = S-adenosyl-L-homocysteine + [protein]-L-leucine methyl ester. This modification occurs only at the oxygen atoms of the free alpha carboxyl group of a leucine residue at the C-terminus of the protein.

Genes annotated directly (1):
- PPM1 (leucine carboxy methyltransferase): enables, IMP (has input PPH21; has input PPH22) PMID:11060018; IEA; IBA

Identifier: GO:0018423
Synonyms: protein-leucine O-methyltransferase activity
Parent terms: is a protein C-terminal carboxyl O-methyltransferase activity; is a S-adenosylmethionine-dependent methyltransferase activity
